Organism: Homo sapiens
Source: ChEA3 tissue library, innate immunity
Content: genes co-expressed with the factor in samples of this tissue

Co-expressed genes (300):
EN1 EBF2 NREP ZIC1 ST8SIA2 RGMB EFNB3 NSG2 CRMP1 NCAN GNG2 MAP6 EBF3 RUNX1T1 NDRG4 POU3F2 POU3F3 TUBB2B SOBP APLP1 TMEM35A DIRAS3 PRR36 TFAP2B NUDT11
IRX2 TCAF1 FAM171A1 CCDC184 KCNQ2 CD24 REEP1 RBFOX1 SERTAD4 RCOR2 DPYSL5 FEZ1 NOVA1 SCHIP1 KIAA0408 RBFOX2 DCX NMNAT2 NAP1L3 SLC17A6 SOX11 SBK1 SNAP91 LMX1B SYT13
POU4F1 CALB2 PKIA SEMA6A DPYSL3 PPFIA2 CDH2 TUB MN1 FGF11 CHL1 GPM6A VANGL2 GPM6B LMTK3 MORN4 AUTS2 NEUROD6 KIAA1549L GNAO1 STMN2 RAB6B ELAVL4 JPH4 MAPK10
NPAS3 MEX3A CTNND2 FNBP1L SLC35F1 ZIC2 POU3F4 UBE2QL1 LRATD1 GRIA1 SV2A PAK3 HTATSF1 SEPTIN3 RFX4 KIF26B ADGRB3 NLGN3 PFN2 RGS8 ELAVL2 DCLK2 SCN3B NYAP1 PIP4K2B
TUBB4A ROBO2 ADCYAP1 SCD5 DDAH1 CACNA2D1 RAB3C FIBIN NHLH2 KLHDC8A INA PGAP4 PTPRD ATP1A3 GRIA4 NRXN2 KIF3C CASK MAPT KIF21A MCF2L B3GALNT1 ZIC4 KIF5A CACNG4
NRXN1 MAP9 NTM DPYSL4 HSDL1 PJA1 DPP10 CDK5R1 CLIP3 PSD2 ADCY1 TRIM67 NKAIN1 MAGI1 PAM RP11-382A20.3 ZNF853 ATCAY SYT11 GPC2 CASTOR3P ABI2 SALL2 ARHGAP21 DLG2
KIF3A ANK2 PPP2R2B SOX9 DNER ADGRB2 CPLX2 CBLN1 SOX1 PDZD4 NOL4 DACH1 RCN2 KIAA1549 TMEM178B TMTC4 PNMA2 GOLGA2P10 GRIK5 AGAP1 MTURN GRIA3 CACHD1 USP22 NAPB
SNCAIP ZNF536 STMN3 PAK5 SLAIN1 ARHGEF25 RP3-403A15.5 CXADR NOVA2 MYT1L BRSK2 NEO1 GPR161 CPE PODXL2 PNMA8A DZIP1 KIF5C PTN NFIA CNTN1 MAP2 ROBO1 PHYHIPL NXPH4
TAGLN3 SHROOM2 CTNNA2 TMEM132C STOX2 MLLT11 TRAM1L1 B4GAT1 WNT7A NADK2 MDGA1 BNIP3 ENO2 IGDCC4 DIRAS1 JAM2 DLG3 CRB2 PCDHGB6 SHC3 GRIA2 PAX3 ABCA3 MPP2 SYT4
WNT3 APBA2 KLC1 MAGEF1 IRX1 ASXL3 RAB3A PHF21B SOX4 CBX1 CSRNP3 PDZRN3 NUDT10 PIK3R3 TTC3 NCAM2 NEUROG2 MAGED4B TMEFF2 DBN1 ZNF423 IL17RD ADCYAP1R1 PCP4L1 LRRN1
MYH10 NFIB TMEFF1 FABP7 L1CAM CORO2B PTPRN2 FHOD3 BEX1 ST6GAL2 ST8SIA1 ARFGEF3 NLGN4X CRISPLD1 ATP1A2 HMGN1 PCDH10 TCEAL2 OLFM1 ZIC3 ABAT DAB2IP GDPD2 C11orf87 BSN
DLG5 SMARCA1 ZNF521 SYT1 IGSF3 TSPAN5 LYPD1 LDB2 CASD1 ARHGAP35 GPRASP2 PPP1R3C STMN4 CSPG5 GALNT8 PEG3 CHD5 PCDHB2 RND2 MEGF10 NRG3 BCL11B CNTN2 NDN NHLH1

Transcription factor: SIX2 (SIX homeobox 2)
